Organism: Mus musculus
Source: PTMsigDB
Category: kinase substrate sites curated by PhosphoSitePlus

Substrates and sites (104):
- Ryr2 (ryanodine receptor 2, cardiac): S2807
- Marcks (myristoylated alanine rich protein kinase C substrate): S160; S163; S152; S156
- Aida (axin interactor, dorsalization associated): S161
- Rela (Rela proto-oncogene, NFKB subunit): S276
- Gjd2 (gap junction protein, delta 2): S293; S315; S306; S110
- Hnf4a (hepatic nuclear factor 4, alpha): S143
- Slc43a2 (solute carrier family 43, member 2): S274
- Dusp9 (dual specificity phosphatase 9): S58
- Nf2 (neurofibromin 2): S518; S10
- Mos (Mos proto-oncogene, serine/threonine kinase): S25; S71; S232
- Kifap3 (kinesin-associated protein 3): S102
- Trpc6 (transient receptor potential cation channel, subfamily C, member 6): S28
- Lipe (lipase E, hormone sensitive type): S557; S559; S651
- Map3k5 (mitogen-activated protein kinase kinase kinase 5): S973; S993
- Ppp1r1a (protein phosphatase 1, regulatory inhibitor subunit 1A): T35
- Cacng2 (calcium channel, voltage-dependent, gamma subunit 2): T321
- Bnip3 (BCL2/adenovirus E1B interacting protein 3): T181
- Dpysl2 (dihydropyrimidinase-like 2): T555
- Chrna7 (cholinergic receptor, nicotinic, alpha polypeptide 7): S365
- Shisa7 (shisa family member 7): T366; S417; S405; S430; S306; S317; S340
- Opn4 (opsin 4 (melanopsin)): T186; S287; S182
- Dcx (doublecortin): S47
- Cox4i1 (cytochrome c oxidase subunit 4I1): S58
- Gria1 (glutamate receptor, ionotropic, AMPA1 (alpha 1)): S849; S863
- Nefm (neurofilament, medium polypeptide): S23
- Phlpp2 (PH domain and leucine rich repeat protein phosphatase 2): S1116; S1207
- Camk1d (calcium/calmodulin-dependent protein kinase ID): S349
- Fos (Fos proto-oncogene, AP-1 transcription factor subunit): S362
- Rasgrf1 (RAS protein-specific guanine nucleotide-releasing factor 1): S822; S745
- Arpp21 (cyclic AMP-regulated phosphoprotein, 21): S57
- Atf4 (activating transcription factor 4): S218
- Stk11 (serine/threonine kinase 11): S431
- Slc29a1 (solute carrier family 29 (nucleoside transporters), member 1): S266; S281; S288; S273; T276
- Ppm1h (protein phosphatase 1H (PP2C domain containing)): S123
- G0YZM8: S204; S59; S62
- Nherf1 (NHERF family PDZ scaffold protein 1): S77
- Plcl1 (phospholipase C-like 1): T94; S96
- Grin2b (glutamate receptor, ionotropic, NMDA2B (epsilon 2)): Y1472; S1303
- Gabrb1 (gamma-aminobutyric acid type A receptor subunit beta 1): S409
- Pkd1 (polycystin 1, transient receptor potential channel interacting): S4159
- Glul (glutamate-ammonia ligase): S343; T301
- Ppp1r3a (protein phosphatase 1, regulatory subunit 3A): S67
- Chchd3 (coiled-coil-helix-coiled-coil-helix domain containing 3): T11
- Crem (cAMP responsive element modulator): S133
- Ppp1r9b (protein phosphatase 1, regulatory subunit 9B): S94
- Tiam2 (T cell lymphoma invasion and metastasis 2): S782; S1562; T749
- Cited1 (Cbp/p300-interacting transactivator with Glu/Asp-rich carboxy-terminal domain 1): S79
- Pip5k1b (phosphatidylinositol-4-phosphate 5-kinase, type 1 beta): S214
- Gabra2 (gamma-aminobutyric acid type A receptor subunit alpha 2): S359
- Slc23a2 (solute carrier family 23 (nucleobase transporters), member 2): S640; S403
- Prkaca (protein kinase, cAMP dependent, catalytic, alpha): S339; T198
- Cdk18 (cyclin dependent kinase 18): S66; S12; S109
- Cacna1c (calcium channel, voltage-dependent, L type, alpha 1C subunit): S1927; S1700
- Nlgn1 (neuroligin 1): S839
- Ldb3 (LIM domain binding 3): S265; S296
- Plin1 (perilipin 1): S492; S517
- Adam22 (a disintegrin and metallopeptidase domain 22): S855; S832
- Kdm6b (KDM1 lysine (K)-specific demethylase 6B): T1044
- Ppp2r5d (protein phosphatase 2, regulatory subunit B', delta): S68; S566; S53
- Cdc25b (cell division cycle 25B): S321; S149
- Wee2 (WEE1 homolog 2 (S. pombe)): S15
- Abhd5 (abhydrolase domain containing 5): S239
- Cavin1 (caveolae associated 1): S368; S171; T304; S169
- Bad (BCL2-associated agonist of cell death): S112; S155; S136
- Pln (phospholamban): T17; S16
- Rara (retinoic acid receptor, alpha): S369
- Sptbn1 (spectrin beta, non-erythrocytic 1): T346
- Hspb6 (heat shock protein family B (small) member 6): S16
- Map4k1 (mitogen-activated protein kinase kinase kinase kinase 1): S171
- Nfe2 (nuclear factor, erythroid derived 2): S170
- O70468: T65; S47; S282; T290; S302; S307; S105; S273
- Usp20 (ubiquitin specific peptidase 20): S334
- Sik2 (salt inducible kinase 2): S587
- Tnni3 (troponin I, cardiac 3): S24; S23
- Sik3 (SIK family kinase 3): S609; S551
- Mip (major intrinsic protein of lens fiber): S235
- Raf1 (Raf1 proto-oncogene, serine/threonine kinase): S233
- Mlph (melanophilin): S498
- Banp (BTG3 associated nuclear protein): S347
- Ppargc1a (peroxisome proliferative activated receptor, gamma, coactivator 1 alpha): S241
- Itpr1 (inositol 1,4,5-trisphosphate receptor 1): S1588; S1755
- Sirt1 (sirtuin 1): S434
- Ptprr (protein tyrosine phosphatase receptor type R): S231
- Sik1 (salt inducible kinase 1): S577
- Tead1 (TEA domain family member 1): S102
- Prkaa1 (protein kinase, AMP-activated, alpha 1 catalytic subunit): S496
- Kcnd2 (potassium voltage-gated channel, Shal-related family, member 2): S552; T38
- Srgap3 (SLIT-ROBO Rho GTPase activating protein 3): S858
- Kcnj11 (potassium inwardly rectifying channel, subfamily J, member 11): T224
- Plin5 (perilipin 5): S155
- Mef2d (myocyte enhancer factor 2D): S190; S121
- Snap25 (synaptosomal-associated protein 25): T138
- Ern1 (endoplasmic reticulum to nucleus signalling 1): S724
- Aurkc (aurora kinase C): T171
- Nlrp3 (NLR family, pyrin domain containing 3): S291
- Flnc (filamin C, gamma): S2625
- Vim (vimentin): S7; S51; S25; S39; S66; S47
- Ptpn5 (protein tyrosine phosphatase, non-receptor type 5): S221
- Ppp1r1b (protein phosphatase 1, regulatory inhibitor subunit 1B): T34
- Lasp1 (LIM and SH3 protein 1): T156
- Arx (aristaless related homeobox): S266
- Hspb1 (heat shock protein family B (small) member 1): S15; S86
- Snapin (SNAP-associated protein): S50
- Kcnk18 (potassium channel, subfamily K, member 18): S264

Kinase: PKACA/Prkaca
